Organism: Mus musculus
Source: MSigDB 2026.2.Mm, Mammalian Phenotype Ontology

Members (32):
- Atp2b2 (ATPase, Ca++ transporting, plasma membrane 2)
- Cabp2 (calcium binding protein 2)
- Lrrc4 (leucine rich repeat containing 4)
- Pknox2 (Pbx/knotted 1 homeobox 2)
- Plscr5 (phospholipid scramblase family, member 5)
- Sptbn4 (spectrin beta, non-erythrocytic 4)
- Gabrb3 (GABRB3, gamma-aminobutyric acid type A receptor subunit beta 3)
- Lrig1 (leucine-rich repeats and immunoglobulin-like domains 1)
- Tmem43 (transmembrane protein 43)
- Ntng2 (netrin G2)
- Aspa (aspartoacylase)
- Osbpl2 (oxysterol binding protein-like 2)
- Gabra5 (gamma-aminobutyric acid type A receptor subunit alpha 5)
- Csf1 (colony stimulating factor 1 (macrophage))
- Ppip5k2 (diphosphoinositol pentakisphosphate kinase 2)
- Kcnk15 (potassium channel, subfamily K, member 15)
- Cplx1 (complexin 1)
- Wbp2 (WW domain binding protein 2)
- Pjvk (pejvakin)
- Large1 (LARGE xylosyl- and glucuronyltransferase 1)
- Slc1a3 (solute carrier family 1 (glial high affinity glutamate transporter), member 3)
- Col11a1 (collagen, type XI, alpha 1)
- Lrig2 (leucine-rich repeats and immunoglobulin-like domains 2)
- Aqp4 (aquaporin 4)
- Dnm1 (dynamin 1)
- Esrrg (estrogen-related receptor gamma)
- Slc4a7 (solute carrier family 4, sodium bicarbonate cotransporter, member 7)
- Sptbn5 (spectrin beta, non-erythrocytic 5)
- Cldn11 (claudin 11)
- Slc7a8 (solute carrier family 7 (cationic amino acid transporter, y+ system), member 8)
- Pou4f3 (POU domain, class 4, transcription factor 3)
- Gabrb2 (gamma-aminobutyric acid type A receptor subunit beta 2)

Set: MP_ABNORMAL_AUDITORY_BRAINSTEM_RESPONSE_WAVE_AMPLITUDE
anomaly in the size (height or maximum displacement) of any of a series of auditory brainstem response waves, each of which is generated by specific groups of neurons along the ascending auditory pathway
Exact source: MP:0031670
